negative regulation of ATP metabolic process
Mus musculus, miEAA, miRPathDB GO Biological process mature

microRNAs (1):
mmu-miR-2861
